GI-523358
Homo sapiens, Probes & Drugs

Targets (10):
- GLA (galactosidase alpha): biochemical pActivity 5.2
- KDM4E (lysine demethylase 4E): biochemical pActivity 4.55
- MAOA (monoamine oxidase A): biochemical pActivity 5.01
- MAPK1 (mitogen-activated protein kinase 1): biochemical pActivity 4.9
- MAPT (microtubule associated protein tau): biochemical pActivity 4.53
- NPC1 (NPC intracellular cholesterol transporter 1): biochemical pActivity 5.55
- RAB9A (RAB9A, member RAS oncogene family): biochemical pActivity 5.45
- RORC (RAR related orphan receptor C): biochemical pActivity 4.4
- TDP1 (tyrosyl-DNA phosphodiesterase 1): biochemical pActivity 4.9
- TGR: biochemical pActivity 5.3
